Organism: Homo sapiens
Source: Harmonizome dataset COMPARTMENTS Text-mining Protein Localization Evidence Scores
Set type: cellular component
Association: protein-cellular component associations from automated text-mining of biomedical literature
Measurement: association by text-mining

Genes (549):
SEC61A1, DNAH8, HLA-B, CANX, DERL1, RPN1, SEC62, GET3, SEC63, TAPBP, SYVN1, ERN1, SRPRA, CALR, DDOST, INSIG1, BCAP31, AMFR, PLN, CYB5A, VCP, INSIG2, SEC11A, SRP54, RPN2,
SEL1L, CASQ1, G6PC1, CASQ2, ATF6, GAB2, HSPA4, NPLOC4, RYR1, HMGCR, A1BG, SPCS3, TRAM1, SEC13, STIM1, UGT1A7, UGT1A10, UGT1A4, ALG14, UGT1A8, UGT1A5, UBE2G1, UGT1A1, UGT1A9, PIGT,
DPAGT1, SCAP, VKORC1, DAD1, UGT1A3, GPAA1, UBE2G2, HM13, SPCS1, POR, ITPR1, XBP1, EIF2AK3, CYP2B6, IRS1, APOB, ERLIN2, SAMM50, SLC35A2, DPM1, SELENOK, B2M, CFTR, STT3A, ITPR3,
TIMM23, P4HB, GAB3, ATL1, ATP11A, DPM3, DECR1, RNF139, TMBIM6, HSD11B1, ARV1, MARCHF6, MTTP, SLC33A1, INSR, ORAI1, B3GAT2, SEC24B, GET1, IRS2, FAF2, USH2A, MGAM, SVIP, SSR2,
SRP9P1, SRP9, ICMT, H6PD, GRB2, ASPH, CKAP4, KRTCAP2, CREB3L3, TUSC3, DNAJB12, SDF4, FRS2, HSP90B1, CALM3, CALM2, CALM1, SHC3, TSPAN16, TBCE, UBE2H, RNF5, HERPUD1, HLA-A, DOLK,
LAP3, IRS4, ERP29, ALG13, PIGL, SLC25A17, IRAG2, TRDN, REEP5, EDEM1, CREB3L4, ERLEC1, DNAJB14, SRPX, HSP90AA1, STX18, TAP2, KTN1, ATP2A1, REEP1, HSPA8, TIMM44, ISYNA1, SCD, RNF170,
INS, KRAS, DNAJB1, PSEN1, SEC16A, CACNA1S, CCDC33, FRYL, KDELR1, SREBF2, LHFPL5, HACD2, SELENOS, CERT1, EPHX1, SRC, PTPN11, ALG1, POFUT3, DERL3, ABHD12B, BSCL2, ZNRF4, HLA-E, YOD1,
OS9, POFUT4, PRNP, AUP1, PYGB, PYGL, SRP68, SPC25, PYGM, TIMM17A, CYP2W1, SRP14, ATP2A2, MOGS, ZMYM5, NGLY1, STX17, PRKN, YIPF5, TIMM22, PEX14, ERMARD, RNF180, REEP6, LPIN1,
SOAT1, TRAC, ALDH3A2, GOLPH3, PEX3, GGCX, PIGH, SLC35G1, MPDU1, PTPN1, SERP1, UGT1A6, ANKRD13C, ACBD6, FGF20, DDIT3, PTGIS, CHRDL1, PAM16, BCAP29, ERO1A, STT3B, UBXN8, ZMPSTE24, CYP17A1,
ERVW-1, TRAM2, SHC2, CD3D, SPRY4, SIGMAR1, SHC1, UGT2B7, ASTE1, LRRFIP2, OSTC, TEX2, ALB, UBL4A, HSPA5, DNAJC19, ACSL3, UFSP2, PSMG1, RAF1, NRM, GCNT4, DHRS7C, POLR3GL, OPCML,
CALU, NSF, RTN1, TMUB1, HMGA1, PGAP6, TMT1A, PLIN2, DNAJC10, CRK, DOK2, UNC93B1, GRINA, ATF6B, GCNT1, ILDR2, MBTPS1, HSD3B1, PEX16, WHAMM, PIGC, PACS2, REEP4, PIGW, GAB1,
CYP21A2, PHTF1, KCNT1, AQP1, SIL1, GCNT2, SSR4, REEP2, MACO1, SERINC1, BAX, CLGN, KDSR, RCN2, VCY1B, VCY, TMPRSS5, TMX4, SPPL2A, SYT2, RTN4, YME1L1, ERF, OSBP, PPIG,
RPL23, TBXAS1, AP3B2, DOK1, RCN3, NTM, SLN, DNAJC12, UBR1, IER3IP1, SERINC2, ALPP, TAF1B, CLP1, STIM2, TOMM40, SERPINA1, ERP27, FEM1B, PDZD8, PITPNM1, ATP13A1, ARL6IP1, HLA-C, PROS1,
ZNF675, HSF4, SAR1B, PRKRA, YIF1A, PIGK, ALPG, ALPL, SEC16B, ASPNAT, ACP3, HTT, LMAN1, SEC24C, GSTA3, CASP8, GSTA2, GSTA4, GSTA1, VPS39, EXOC6, GRXCR1, ADGRE3, ORM2, RCE1,
EFS, ACAT1, DOK5, CD4, NPEPPS, SCFD1, PIGA, KPNA4, DHFR, PITPNM2, GYPE, STAC3, DNAJB9, PPM1L, TAPBPL, ENGASE, SHD, BET1, RAB1A, STING1, RAB18, ITPKC, LBR, ASB14, STS,
DGAT1, ZNF787, MAN1A1, SERINC5, CNNM2, PTPRCAP, ANO7, ZFYVE1, CERS4, TMEM53, AKT1, COASY, CHERP, RAB32, CABP5, UGT3A2, CELSR3, UGT3A1, UGT2A3, HSPD1, SP6, AGPAT1, ALG5, EDEM3, ALG3,
SGTA, PNPT1, DNAJC14, BAG6, LHPP, DPM2, DOK4, KCNK1, NACA, UGT2A1, CYP2D6, CASP4, PIGS, UGT2B28, RGR, NFE2L3, ARSH, FPGT, PTRH2, ZNF23, BRSK2, JPH2, SDF2, GET4, NCK1,
FLAD1, ESYT2, ARSA, EDEM2, RYR2, TBC1D20, HSD11B2, BOK, PRKAR1A, CALN1, ANK2, ESX1, FSD1, EXOC5, NEDD9, FKBP1A, STARD5, GP2, UBE2S, CD48, EIF2S1, DGKE, SNRPA1, RYR3, CYP11B2,
PURB, SEC23B, TPP2, FBXO44, JPH1, GLE1, BST1, MINDY3, DNAJC3, PPP1R1A, GSS, DOK3, SHC4, TBX22, HBD, CSH1, JAG2, MX1, RERE, CSH2, PTS, IGF1, GFER, TNPO3, COX18,
CBL, PLA2G2A, PGRMC1, PAPSS1, FGF1, CHCHD4, QDPR, CAVIN2, TRA2B, HIF3A, MAPKAPK5, MET, P2RX2, ADCY2, PEX11B, SLC16A8, HBB, IGF1R, ARHGAP32, GCG, FAH, CAND1, ZNF384, RASA1, SNPH,
DMD, MIPEP, PI3, EGFR, CDO1, FGFR2, PRKCSH, SRSF9, CD3E, TSPO, PEX12, TOMM5, PRL, CHIA, CA4, COLEC12, ANPEP, PEX10, MUSK, SSPN, SRPRB, STATH, CDK20, EEF2, CRHR1,
ABCG4, SLC28A1, PEX13, SP3, WIPF2, EDNRB, CARD17P, ERBB2, CABP1, TNNT1, TRIM25, OBSCN, TNFSF13B, NPM1, YJU2B, HRC, AACS, CNTFR, UGGT1, SGCG, NUCLEOLIN, RND1, TGFA, SLC8A1

Gene set: endoplasmic reticulum membrane
The lipid bilayer surrounding the endoplasmic reticulum. (Gene Ontology, GO_0005789)
